GO term: cellular response to manganese ion
Species: Mus musculus
Database: Gene Ontology annotations
Description: Any process that results in a change in state or activity of a cell (in terms of movement, secretion, enzyme production, gene expression, etc.) as a result of a manganese ion stimulus.
Identifier: GO:0071287
Synonyms: cellular response to manganese
Parent terms: is a response to manganese ion; is a cellular response to metal ion
Child terms with annotated genes: response to manganese-induced endoplasmic reticulum stress (2)
Aspect: biological process
Evidence codes: IEA electronic annotation; ISO sequence orthology; ISS sequence or structural similarity

Genes annotated directly (8):
- A3galt2 (alpha 1,3-galactosyltransferase 2): involved in, ISO
- Atp13a2 (ATPase type 13A2): involved in, IEA; ISO
- Bace1 (beta-site APP cleaving enzyme 1): involved in, IEA
- Hsp90b1 (heat shock protein 90, beta (Grp94), member 1): involved in, IEA
- Ireb2 (iron responsive element binding protein 2): involved in, ISO
- Lrrk2 (leucine-rich repeat kinase 2): involved in, IEA; ISO
- Prkn (parkin RBR E3 ubiquitin protein ligase): involved in, IEA
- Slfn14 (schlafen 14): involved in, ISS

Further genes annotated to more specific terms (2):
Atf4 Eif2s1
